voltage-gated calcium channel activity involved SA node cell action potential
Gallus gallus, Gene Ontology annotations

Enables the transmembrane transfer of a calcium ion by a voltage-gated channel across the plasma membrane of an SA node cardiac muscle cell that contributes to the depolarization phase of an action potential. A voltage-gated channel is a channel whose open state is dependent on the voltage across the membrane in which it is embedded.

Identifier: GO:0086059
Synonyms: voltage-gated calcium channel activity involved in SA node cardiac muscle cell action potential; voltage-gated calcium channel activity involved in SAN cardiac muscle cell action potential; voltage-gated calcium channel activity involved in sinoatrial node cardiac muscle cell action potential
Parent terms: is a voltage-gated calcium channel activity involved in cardiac muscle cell action potential
Aspect: molecular function
Evidence codes: IEA electronic annotation

Genes annotated directly (1):
- CACNA1D (calcium voltage-gated channel subunit alpha1 D): enables, IEA
